# WBP2

Organism: Homo sapiens
Source: miEAA, NPInter mature

microRNAs (61):
- hsa-miR-379-3p
- hsa-miR-4298
- hsa-miR-650
- hsa-miR-211-3p
- hsa-miR-3681-3p
- hsa-miR-494-3p
- hsa-miR-206
- hsa-miR-6884-5p
- hsa-miR-384
- hsa-miR-324-3p
- hsa-miR-873-5p
- hsa-miR-940
- hsa-miR-342-3p
- hsa-miR-146a-3p
- hsa-miR-3529-5p
- hsa-miR-3184-3p
- hsa-miR-6088
- hsa-miR-545-3p
- hsa-miR-21-3p
- hsa-miR-1226-3p
- hsa-miR-4322
- hsa-miR-4265
- hsa-miR-3202
- hsa-miR-4308
- hsa-miR-1-3p
- hsa-miR-539-3p
- hsa-miR-216a-3p
- hsa-miR-335-3p
- hsa-miR-671-3p
- hsa-miR-589-3p
- hsa-miR-1207-3p
- hsa-miR-634
- hsa-miR-744-3p
- hsa-miR-423-5p
- hsa-miR-224-3p
- hsa-miR-1827
- hsa-miR-1225-3p
- hsa-miR-1321
- hsa-miR-765
- hsa-miR-27b-3p
- hsa-miR-433-3p
- hsa-miR-1252-5p
- hsa-miR-196b-3p
- hsa-miR-613
- hsa-miR-455-3p
- hsa-miR-4270
- hsa-miR-3180-3p
- hsa-miR-196a-3p
- hsa-miR-361-3p
- hsa-miR-485-3p
- hsa-miR-4296
- hsa-miR-146b-5p
- hsa-miR-204-3p
- hsa-miR-3132
- hsa-miR-34a-3p
- hsa-miR-4770
- hsa-miR-143-3p
- hsa-miR-1538
- hsa-miR-152-3p
- hsa-miR-3153
- hsa-miR-7153-5p
